microRNA set: diadenosine hexaphosphate catabolic process (GO:1901909)
Species: Homo sapiens
Database: miEAA, GO Annotations indirect mature

microRNAs (202):
hsa-let-7a-5p, hsa-let-7f-5p, hsa-miR-100-3p, hsa-miR-106a-5p, hsa-miR-106b-5p, hsa-miR-10a-5p, hsa-miR-10b-5p, hsa-miR-1179, hsa-miR-1180-5p, hsa-miR-122-5p, hsa-miR-1224-3p, hsa-miR-1233-5p, hsa-miR-1253, hsa-miR-1267, hsa-miR-1279, hsa-miR-129-5p, hsa-miR-1295b-5p, hsa-miR-136-5p, hsa-miR-143-3p, hsa-miR-143-5p, hsa-miR-150-5p, hsa-miR-153-5p, hsa-miR-16-5p, hsa-miR-17-5p, hsa-miR-186-3p,
hsa-miR-1912-3p, hsa-miR-192-5p, hsa-miR-197-3p, hsa-miR-200c-5p, hsa-miR-203b-3p, hsa-miR-204-5p, hsa-miR-20a-5p, hsa-miR-20b-5p, hsa-miR-211-5p, hsa-miR-212-5p, hsa-miR-215-5p, hsa-miR-221-5p, hsa-miR-302a-3p, hsa-miR-302a-5p, hsa-miR-302b-3p, hsa-miR-302c-3p, hsa-miR-302d-3p, hsa-miR-302e, hsa-miR-30c-1-3p, hsa-miR-30c-2-3p, hsa-miR-30c-5p, hsa-miR-31-5p, hsa-miR-3135b, hsa-miR-3155a, hsa-miR-3155b,
hsa-miR-3170, hsa-miR-3176, hsa-miR-3185, hsa-miR-329-3p, hsa-miR-338-5p, hsa-miR-339-5p, hsa-miR-34a-5p, hsa-miR-34c-5p, hsa-miR-361-3p, hsa-miR-3616-3p, hsa-miR-362-3p, hsa-miR-3622b-5p, hsa-miR-3652, hsa-miR-3664-5p, hsa-miR-367-5p, hsa-miR-371a-5p, hsa-miR-371b-5p, hsa-miR-372-3p, hsa-miR-372-5p, hsa-miR-373-3p, hsa-miR-373-5p, hsa-miR-3922-3p, hsa-miR-3938, hsa-miR-3941, hsa-miR-4282,
hsa-miR-4291, hsa-miR-4310, hsa-miR-4312, hsa-miR-4325, hsa-miR-4421, hsa-miR-4422, hsa-miR-4423-5p, hsa-miR-4430, hsa-miR-4436b-3p, hsa-miR-4456, hsa-miR-449a, hsa-miR-449b-5p, hsa-miR-4524a-3p, hsa-miR-4534, hsa-miR-4632-5p, hsa-miR-4639-3p, hsa-miR-4653-3p, hsa-miR-4659a-3p, hsa-miR-4659b-3p, hsa-miR-4684-5p, hsa-miR-4699-5p, hsa-miR-4708-5p, hsa-miR-4714-5p, hsa-miR-4753-3p, hsa-miR-4755-5p,
hsa-miR-4757-5p, hsa-miR-4768-5p, hsa-miR-4770, hsa-miR-4786-5p, hsa-miR-4797-5p, hsa-miR-484, hsa-miR-493-5p, hsa-miR-5006-3p, hsa-miR-5007-3p, hsa-miR-500b-3p, hsa-miR-504-3p, hsa-miR-507, hsa-miR-5089-5p, hsa-miR-512-3p, hsa-miR-514a-5p, hsa-miR-5190, hsa-miR-519d-3p, hsa-miR-520a-3p, hsa-miR-520b-3p, hsa-miR-520c-3p, hsa-miR-520d-3p, hsa-miR-520e-3p, hsa-miR-520g-3p, hsa-miR-520h, hsa-miR-526b-3p,
hsa-miR-526b-5p, hsa-miR-541-3p, hsa-miR-548c-3p, hsa-miR-548e-5p, hsa-miR-550a-3p, hsa-miR-550b-3p, hsa-miR-557, hsa-miR-5587-5p, hsa-miR-5693, hsa-miR-5698, hsa-miR-5699-3p, hsa-miR-593-3p, hsa-miR-603, hsa-miR-6088, hsa-miR-616-5p, hsa-miR-617, hsa-miR-623, hsa-miR-633, hsa-miR-6499-3p, hsa-miR-6501-5p, hsa-miR-6505-3p, hsa-miR-6513-3p, hsa-miR-6514-5p, hsa-miR-654-5p, hsa-miR-6728-3p,
hsa-miR-6731-5p, hsa-miR-6732-3p, hsa-miR-6734-3p, hsa-miR-6735-5p, hsa-miR-6744-3p, hsa-miR-6747-3p, hsa-miR-6758-3p, hsa-miR-6769a-5p, hsa-miR-6769b-5p, hsa-miR-6778-3p, hsa-miR-6778-5p, hsa-miR-6788-5p, hsa-miR-6794-3p, hsa-miR-6801-5p, hsa-miR-6805-3p, hsa-miR-6809-3p, hsa-miR-6818-3p, hsa-miR-6828-3p, hsa-miR-6832-3p, hsa-miR-6832-5p, hsa-miR-6833-3p, hsa-miR-6835-3p, hsa-miR-6855-5p, hsa-miR-6871-5p, hsa-miR-6873-5p,
hsa-miR-6875-3p, hsa-miR-6878-3p, hsa-miR-6878-5p, hsa-miR-6879-5p, hsa-miR-6890-5p, hsa-miR-6895-3p, hsa-miR-7106-3p, hsa-miR-7114-3p, hsa-miR-7157-5p, hsa-miR-7158-3p, hsa-miR-744-3p, hsa-miR-766-3p, hsa-miR-767-3p, hsa-miR-7703, hsa-miR-7705, hsa-miR-7843-5p, hsa-miR-7973, hsa-miR-8055, hsa-miR-8060, hsa-miR-8073, hsa-miR-8082, hsa-miR-8085, hsa-miR-8485, hsa-miR-9-3p, hsa-miR-92a-2-5p,
hsa-miR-93-5p, hsa-miR-9500
